Organism: Homo sapiens
Source: Harmonizome dataset HumanCyc Pathways
Set type: pathway
Association: protein-pathway associations from curated pathways
Measurement: association by literature curation

Genes (7):
ARSB, GALNS, HEXA, HEXB, HYAL1, HYAL4, SPAM1

Set: chondroitin sulfate degradation (metazoa)
Link: http://humancyc.org/HUMAN/NEW-IMAGE?type=PATHWAY&object=PWY-6573
